Term: embryonic fibroblast cell line
Species: Homo sapiens
Database: TISSUES (Jensen lab), knowledge channel; confidence from 1 to 5
Identifier: BTO:0001958
Parent terms: is a fibroblast cell line; is a embryonic cell line
Child terms with annotated genes: HELF cell (1)
Aspect: BrendaTissueOBO

Genes annotated directly (1):
- SFRP1 (secreted frizzled related protein 1): confidence 4, UniProtKB-RC
